Factor: Rai1 (retinoic acid induced 1)
Species: Mus musculus
Database: ChIP-Atlas target genes
Method: ChIP-seq peaks within 5 kb of the transcription start site, averaged over public experiments; at most 1,000 genes are listed

Genes ranked by mean peak score (1000):
Tcstv3 Cldn34d Brox Aida Sorbs1 Asmt Tmem125 Twist2 Cimip4 Nkap Cwc22 Tmem115 Axin2 Hbb-bs Hbb-b1 Plekhm2 Npm2 Ankrd35 Ube2i Duxf4 Atxn7l3b Dux Oasl1 Wfdc13 Hbb-bt
Hbb-b2 Or1e34 Scart1 Pcbp2 Mdfic 9430069I07Rik Trarg1 Tex53 Thrap3 Odf2l Rnf135 1110004F10Rik Mrpl48 Rbm25 Npas4 Crebbp Klhl9 Hdhd2 Gm5591 Esp34 Eif4h Atp6v1g1 Sdhaf2 Cpsf7 Or6c213
Myl4 Cdc27 Mrpl58 Vcp Usp14 Tmem88 Naa38 Cyb5d1 Ube2l3 Rab2a Ranbp2 Glp2r Cnr1 Szrd1 Kcne2 Trdmt1 Klk12 Or8k3 Ric8b Rdh14 Elavl1 Tmem236 Sun1 Or1e1 Agtr1a
A2ml1 Srsf11 Setmar Lrrc40 Gm39773 Pskh1 Atg4c Dpys Skp1 Zfp112 Tro Vmn2r105 Zdhhc1 Rbm12b1 Prpf39 Cnbp Txnl4a Naa12 Psma2 Mrpl32 Atp5mc2 Zbtb21 Tmprss5 Sfi1 Folr2
Wdr41 Atp6v0a1 Glo1 Rmi1 Hnrnpk Luc7l Tbc1d32 Taf8 Orc4 Mbd5 Ccnd3 Ubqln3 Kdm3b Ppp1r14c Kat7 Asb12 Dyrk1a Dema1 Mavs Sharpin Maf1 Wdr97 Eif2s2 Psg23 Slc30a5
Nxf1 Prcc Rptor Mkln1 Mapk8ip3 Psmd14 Hnrnph1 Slc30a10 Rpgrip1l Fto Pura Copb1 Psmd12 Fbxw4 Il31ra Has3 Srp54c Srp54b Tcea1 Rbp2 Ccdc62 Rcn2 Fh1 Hps6 Armh3
Trappc2b Ythdf2 Rwdd2b Rnf14 Dis3l Mlf2 Zfp319 Usb1 Cd81 Tmem141 Rab11b Gm5617 Fcna Ccdc183 Dhx30 Rtcb Krt84 Rlbp1 Fanci Nbr1 Ccser2 Brca1 Fbxw5 C8g Atp5mc3
Actr8 Dennd6a Utp11 Snx4 Pank3 Nenf Tnpo1 Gosr1 Rbbp6 Zfp438 Lrp6 Mfn2 Dnm1l Pex7 Mrps28 Fam120b Hacd3 Glra1 Pja2 Hectd1 Tomm20 Smarce1 Ogfr Fam98b Endov
Gpam Sufu Actr1a Aadacl4fm2 Sem1 Tuba1b Psmc6 Zfp638 Ube3a Nup42 Hps5 Gtf2h1 Psph Leng8 Cct6a Zc3h18 Cct2 Pdcd6ip Ibtk Nup214 Smim17 Arsg Or8s10 Ythdc1 Casd1
Tent2 Shox2 Slc25a36 Exo1 Hsd17b12 Tmem135 Amfr Zmat5 Zfp963 Uqcr10 Tomm7 Tlk2 Tax1bp1 S100a13 S100a1 Chtop Sf3a1 Ccdc157 Clk3 Smu1 Defb23 Cacng2 Uqcrc2 Vamp3 Amz2
Snrpd1 Zfp12 Dele1 Rpl19 Rbm39 Cacnb1 Zscan25 Eaf2 Ammecr1l Fancd2os Capn7 Brk1 Zfp866 Hnrnpul1 Col8a2 Ly75 Ndel1 Sltm Pink1 Btnl1 Rp9 Magoh Hnrnpm Rpl14 Smndc1
Bclaf1 Galnt11 Hapstr1 Oxsm Ngly1 Akap8l Scfd2 Fip1l1 Zfp358 Zdhhc21 Psmd7 Plpp7 Pitpna Tctn1 Rraga Sertad2 Prmt6 Tmem17 Peli1 Rbm12b2 H4f16 H2aj Mettl25 Ccdc59 Arl10
Usp47 Birc6 Abhd6 Usp5 Pkd1 Hspe1 Hspd1 Cdip1 Cdca3 Supt6 Sdf2 Rnf138 Clpx Smarcb1 Lcmt2 Mapda Psma3 Rab5b Eef1akmt2 Oxnad1 Dph3 Mtpn Card19 Accsl Ubr3
Trim27 Slfnl1 Polr2m Scamp2 Nucleolin Hnrnpa0 Tor1aip2 Tor1aip1 Tekt3 Slc36a2 Rps15 Apc2 Osgin2 Ipo7 Sugp1 Rab18 Mau2 Tomm70a Cox14 Tmx4 Ssr3 Nek4 Srsf6 Lrrc58 Serinc1
Ptrhd1 Cenpo Sike1 Rc3h1 Btbd9 Map2k2 1700071K01Rik Hsf1 Bop1 Fsd1l Vps4a Sult4a1 Atp6v1h Rps29 Napa Smarcad1 Arih1 Ppp3cb Pgap4 Ythdf3 Slc72a1 Tmem267 Wnt8b Iqcb1 Rsbn1
Pafah1b1 Dusp11 Dync2i2 Vps37a Mff Cnot7 5031439G07Rik 1700066M21Rik Vdac1 Syde1 Rabl6 Ola1 Eif3a Stx18 Itgb1 2300009A05Rik Tspyl1 Chd1l Iqub Clk1 Scaf8 Actr3 Rab11fip2 Kifbp Ireb2
Pan3 Or13p10 Tnks2 Sod1 Qtrt2 Ccdc191 Zfp26 Zbtb44 Slc25a3 Tnrc6a Spart Dennd10 Tia1 Sf3a2 Serp1 Plekhj1 Napepld Eif2a Scaf4 Pcmt1 Lats1 Farp2 Eef1a1 Mansc4 Klhl42
Exoc6b Tcp1 Pdcd6 Mrpl18 Thap3 Crk Asah1 Psma1 Naa30 Mcl1 Dock7 Zfp87 Ube2e1 Eri3 Trim44 Dhx15 Gpd2 Prox2 Dlst Sf3b1 Exoc2 Wdfy3 Tbce Dynlt2a2 Dynlt2a3
Ermardl2 Zdhhc20 Map3k3 Ice2 Hipk3 Fam168a Nudt19 Setd2 Lmbr1 Cibar1 Spag6 Ccnt1 Spmip11 Tmem43 Chchd4 Eral1 Vapb Lman2 Eif2ak4 Dzip3 Cip2a Cacul1 Zfp871 Thumpd1 Inpp5b
Anapc10 Abce1 Tubd1 Rps6kb1 Iba57 Txndc9 Reep3 Plaa Nup205 Fam174a Entpd7 Eif5b Phrf1 Cd300e Washc1 Osbpl2 Mios Ica1 Zmynd11 Trmt1 Nacc1 Rpl27a Mmrn1 H2bc27 Aplp1
Rnf215 Rai1 Gprc5a Tm9sf2 Uhrf2 Saraf Pdia3 Ndufa10 Catsper2 Or6c69c Or4d1 Zfp74 Opa1 Gm10509 Fhit Amn1 Hmgxb4 Dtwd2 9430015G10Rik Srebf1 Katnbl1 Tnfaip8l1 Nrdc Kcnt1 Ilkap
Ptpn23 Pcbp1 Nalcn Lemd3 Hps3 Dido1 Rplp0 Elp1 Crppa Abitram Eif3e Ddx23 Ambra1 Strn3 Pitx3 Gbf1 Ap4s1 Btrc Zdhhc13 Twf1 Ppp5c Cd36 Smap1 Setd5 Ptpmt1
Ddx50 Ckap5 Zfp637 Tm2d1 Lrrc57 Haus2 Gdf3 Cyth3 Ankle2 Snrpe Phf7 Pef1 Bap1 Dnajc25 Wbp11 Uqcrh Tbca Recql4 Lrrc41 Lrrc14 BC049715 Arl2bp Arf4 Ssrp1 Rab1a
P2rx3 Med23 Stk16 Pttg1ip Or11g25 Glb1l B3galnt1 Zfp868 Ube2o Sugct Rgl1 Mplkip Txndc11 Top2b Slf1 2210408I21Rik Vps51 Catsperh Narf Ldah Kdm4c Brwd1 Zfp263 Usp24 Slc35a1
Mlh1 Epm2aip1 Samtor Scmh1 Rab3a Glg1 Dnajc1 Patj Lysmd4 Hexim2 Rab43 Pgp Bricd5 Aatf Slf2 Scoc Prkacb Coq2 Cbll1 Atp5f1b Zfp607b Rnf10 Map3k10 Itpa Ddrgk1
Zkscan8 Slc15a4 Larp1 Alad Nudt16l1 Mib1 Tspan3 Atp5mg Ccnt2 Snap91 Setd7 Rnf8 Mettl9 Gpr75 Far2 Dennd4c Vps26b Oxa1l Ncapd3 Mrps26 Inpp1 Uqcrfs1 Ankrd17 Zfp398 Zfp386
Rfxap Rab5if Gpx4 Zc3h4 Cfap410 Zyg11b Usp40 Ugcg Tet3 Rpsa Raf1 Nfkbia Mtdh Gdap1 Cpsf1 Cish Nckipsd Cul1 Zbtb45 Srp54a Atp9b Actr2 Sugp2 Slc25a27 Gga2
Cyp39a1 Armc6 Mpc2 Mgrn1 Irx2 Gnpat Ep400 Dcaf6 Cyld Arfgef1 Ankrd54 Fsaf1 Zfp62 Ubxn8 Smg1 Pfn4 H4c2 H4c1 H3c1 H1f1 Rbm27 Pgap2 Nup98 Msh6 Ifi47
Btf3 Pcid2 Cul4a Zcchc7 Snx17 Rab11fip5 Herpud2 Haus1 Fbxl3 Eif2b4 Brd3 Atp5f1a 2510009E07Rik Ttc9c Trrap Trim41 Tarbp2 Sqor Rasgrp3 Map3k12 Hnrnpul2 Scarb2 Sacm1l Cbr4 Bub3
Arf2 Anapc4 Whamm Tmem231 Mdm4 Gm33989 Fsd2 Rsrc1 Cfl2 Calr3 Borcs7 Arl14ep 1700030K09Rik Zkscan1 Sel1l Rps13 Myadm Kcnj16 AW549877 Tmem175 Stambp Smim11 Rbm15b Prrc2c Ndufa8
Morn5 Malsu1 Gak Zfp606 Ubn2 Trak2 Tars3 Slc25a42 Rhob Pdik1l Med15 Lyrm1 Khdc4 Jagn1 Gnas Dcun1d3 Capsl Api5 Tdrd3 Srek1ip1 Rmp64 Fubp1 Dnajb4 Cwc27 Herc2
Lmna Ift52 Ets2 Psmb2 Dus4l Dcaf5 Cog5 Zbtb8os Rbbp4 Prr9 Mynn Eif4g2 Arl5a Actrt3 Uhmk1 Ubap1 U2surp Rhot1 Sec16a Kpna6 Urgcp Zbp1 Wasf3 Rnmt Rbm22
Ints8 Mims1 Dynll2 Abca5 Yipf4 Ulk2 Rbm18 Mrrf Micos10 Med17 Hspa8 Ywhab Wdr77 Vps35 Rtf1 Orc6 Npepps Mrpl17 Ccdc90b Atp5pb Tcte3 Lig3 Gne Ermardl1 Ddx39b
Uri1 Tusc3 Siah1b Fbxo42 Ccdc149 Tcte2 Lztfl1 Ccny Ccdc117 Afdn Zfp655 Trit1 Smim10l1 Rgmb Iars2 Cherp Caml Bpnt1 Acot6 Nae1 Ca7 Arhgap39 Zfp821 Smg9 Map4k5
Ist1 Ehmt1 Chchd6 Ccnl1 Atl1 Lsm2 Golm2 Slc45a1 Gphr Frs2 Arl8a Surf4 Stkld1 Ypel5 Slc36a1 Rpl17 Gyg1 Actb Zfp598 Slc26a8 Pnn Mapk14 Maml3 Kdm2b Kansl1
Zc3h12c Usp22 Sik2 Rfx7 Nadk Klc1 Gnl2 Fem1b Ddx6 Ccnl2 Atp6v1c1 Xpo5 Polh Picalm Nup153 BC048403 Appl1 App Nek9 Mapk9 Cops3 Asb7 Rap1b Pmm1 Drap1
D5Ertd579e Aco1 AI837181 Zswim8 Wdr33 Srsf1 Sap130 Rragc Rpl30 Rfc4 Katnal1 Chchd1 Sp2 Fam32a Zzef1 Rab22a Mpdz Cyb5d2 Ttc7b Scamp1 Rplp2 Rcbtb1 Pidd1 D2hgdh Ankrd13c
Matcap2 Zfp113 Trim24 Tgfbrap1 Pla2g15 AI597479 Zc3h6 Rock1 Naa25 Maml1 Gpatch8 Fbxo4 Fbxo21 Fam76b Cep57 Arcn1 Zmym5 Ube2d3 Senp6 Rexo1 Psmb5 N4bp1 Mob4 Dnajb13 Bpnt2
Atp9a Zfp422 Rrp1 Nckap1 Lrrc55 Upp2 Ptpn9 Ncor2 Fbxo7 Efr3a Acvr1 Utp3 Slc35a3 Phc3 Magohb Klhl24 Iqsec3 Hdac4 Dnaja2 Atxn2 Zfp622 Tmem33 Rhbdd1 Rbsn Dnal4
Cul5 Cnih1 Tra2b Tdg Syk Slc35d1 Prnp Prn Ntmt1 Inpp5f Ehbp1 Zkscan3 Zfp551 Zfp334 Wasf1 Ube2q2 Slc25a4 Pdss2 Gps2 Fbxl4 Fam193a Epc1 Cdc40 Zfp869 Usp13
